FRMD8P1 (Homo sapiens): relations recorded in curated interaction databases

FRMD8P1 interacts with DLGAP5 (IntAct) [PMID 30021884]; FRMD8 (BioGRID) [PMID 26186194, 28514442]; HSPA6 (BioGRID) [PMID 26186194]; HSPA8 (BioGRID) [PMID 28514442, 33961781].